UPCISCC111
Homo sapiens, Harmonizome dataset DepMap CRISPR Gene Dependency

Oral Cavity Squamous Cell Carcinoma cell line (Cancer Dependency Map)

Link: https://depmap.org/portal/cell_line/ACH-001696
Set type: cell line
Association: gene-cell line associations by sensitivity of cell line to gene knockdown
Measurement: relative cell proliferation

Genes (238):
OTOA, SLC35D4, IFNA2, SH3RF1, DLL1, SEPTIN5, B3GNT5, GDPD5, JAG1, INKA2, IGFBP2, LRRC51, DNAJB13, KCNE5, ZBTB7B, CKAP2L, TMEM161A, USHBP1, TMPRSS11B, TEAD3, CCDC120, IFI27L1, PHF3, KLF10, GRB7,
TP63, RBBP7, SEMA4B, SPATA32, FCN3, KCNT2, TSR3, CASP4, PXK, RNF114, CRYBB1, TOM1, SERPIND1, GRM2, ALG6, JAG2, DNAJC21, AXIN1, COMP, LAMP5, KRT33B, B3GNT2, GNG11, EDF1, KBTBD13,
MARCHF10, SLC35A3, ANKS1A, SAMD4A, FIG4, SCNN1B, SH3TC1, ERBB3, TCN2, ALOX12, IRGQ, PIGL, ZXDC, GDF1, SNAI2, HIP1, GPRC5D, DNASE2, ADGRD1, GPALPP1, EDN3, TMEM232, IFI27L2, TFAP2D, GRHL2,
ADAM30, IGSF8, CSRNP3, CALCR, SHMT1, CACNA1H, SLC35A2, ATM, TMEM165, ANKAR, CAPRIN1, BCAN, METAP1D, CCDC116, TMEM79, RNH1, TNKS2, IRGC, ZNF565, SHROOM4, PLA2G4F, MAGEB2, ARSG, NAALADL2, SMURF2,
MYOZ3, PIWIL4, PIAS1, ZNF80, RBM18, SNX27, MAB21L3, DDX19A, POC1B, LCE3C, DPH5, IL1RAP, ZNF551, OSGIN2, ITPKA, MAP1A, TMEM127, GPR158, STEAP1, ATP6V0E2, CCDC93, ZKSCAN5, NSUN5, FGL2, RTN4R,
UGCG, DOK1, OMP, PAPSS1, ODR4, CASP1, ALG8, OR1E1, SMURF1, SLC25A42, PARP1, POR, F5, IGFBP4, FAAH, NPAS2, TMEFF2, SPESP1, CD248, ZNF136, ZBED3, EPO, PLEKHA7, FGF19, PHACTR4,
CIPC, NEK1, GPR19, FBXO11, ZNF529, DAND5, TPRA1, P2RX5, GTF3C6, DCPS, POC1A, LMAN1, EHHADH, CACNA1S, PITRM1, LAMC3, CGA, ZFP36L2, ERBB2, G3BP1, WDFY4, FBXO10, ATRNL1, COMT, PRPF40B,
STAU2, GRK2, PAPSS2, NLK, KRABD5, ADAMTS10, DUSP26, TLR1, ZSCAN10, DPM1, ABCA10, KCNJ10, LRRIQ4, FAM133A, TPGS1, KLHL14, OR10V1, DPH6, SLC4A8, MYL4, MTFR1, PIGV, CLXN, NHLH2, CTNNA1,
SLC41A2, VPS36, FCHO2, C1QC, FUCA1, FNDC9, IER3IP1, SESN3, TOLLIP, TEDC1, SLC38A7, MDC1, NXPH2, SGSM1, MAPRE3, ZNF682, BSND, EFCAB3, FMNL3, SLC16A14, OR5V1, C15orf61, HAPLN4, MARK2, CACNA2D2,
PIK3R2, OR7G3, UCP2, PMM2, ARHGEF7, AKR1B1, TMEM86B, LDB3, AMDHD1, IFI30, LIPT2, RGS6, SLC9C1
